silymarin
Homo sapiens, DrugCentral

Targets (14):
- CA5A (carbonic anhydrase 5A): pKi 5.39; enzyme
- CA1 (carbonic anhydrase 1): pKi 5.83; enzyme
- CA12 (carbonic anhydrase 12): pKi 5.04; enzyme
- CA4 (carbonic anhydrase 4): pKi 5.05; enzyme
- CA2 (carbonic anhydrase 2): pKi 5.6; enzyme
- CA3 (carbonic anhydrase 3): pKi 5.19; enzyme
- F2 (coagulation factor II, thrombin): pKd 4.73; enzyme
- PLAU (plasminogen activator, urokinase): pIC50 4.68; enzyme
- CA9 (carbonic anhydrase 9): pKi 4.99; enzyme
- CA14 (carbonic anhydrase 14): pKi 4.93; enzyme
- CA6 (carbonic anhydrase 6): pKi 5.01; enzyme
- CA7 (carbonic anhydrase 7): pKi 5.33; enzyme
- CA5B (carbonic anhydrase 5B): pKi 5.34; enzyme
- CA13 (carbonic anhydrase 13): pKi 5.32; enzyme
